# T cell, Kidney, Mucinous tubular and spindle cell carcinoma

Organism: Homo sapiens
Source: CellMarker 2.0
Tissue: Kidney
Condition: Mucinous tubular and spindle cell carcinoma

Marker genes (2):
- CD3: experiment (PMID 35043389)
- CD5 (CD5 molecule): experiment (PMID 35043389)

Cell Ontology: CL:0000084
Papers: Proteomic profiling identifies novel diagnostic biomarkers and molecular subtypes for mucinous tubular and spindle cell carcinoma of the kidney. The Journal of pathology 2022 (PMID 35043389)
